synaptic transmission, glutamatergic
Drosophila melanogaster, Gene Ontology annotations

The vesicular release of glutamate from a presynapse, across a chemical synapse, the subsequent activation of glutamate receptors at the postsynapse of a target cell (neuron, muscle, or secretory cell) and the effects of this activation on the postsynaptic membrane potential and ionic composition of the postsynaptic cytosol. This process encompasses both spontaneous and evoked release of neurotransmitter and all parts of synaptic vesicle exocytosis. Evoked transmission starts with the arrival of an action potential at the presynapse.

Identifier: GO:0035249
Synonyms: glutamatergic synaptic transmission
Parent terms: is a chemical synaptic transmission
Aspect: biological process
Evidence codes: IBA biological aspect of ancestor; IC inferred by curator; IGI genetic interaction; IMP mutant phenotype

Genes annotated directly (9):
- GluRIIA (Glutamate receptor IIA): involved in, IMP PMID:15788778; IBA
- GluRIIE (Glutamate receptor IIE): involved in, IC PMID:15788778; IBA
- Cadps (Calcium-dependent secretion activator): involved in, IMP PMID:11516399
- VGlut (Vesicular glutamate transporter): involved in, IMP PMID:15548661; IMP PMID:16387635; IBA
- CG11155 (uncharacterized protein): involved in, IMP PMID:38569548
- Ekar (Eye-enriched kainate receptor): involved in, IGI with Ih PMID:25831426
- GluRIIB (Glutamate receptor IIB): involved in, IMP PMID:15788778; IBA
- GluRIID (Glutamate receptor IID): involved in, IC PMID:15788778; IBA
- GluRIIC (Glutamate receptor IIC): involved in, IC PMID:15788778; IBA

Genes annotated directly: involved in, IBA (14):
- Ir64a (Ionotropic receptor 64a)
- Ir21a (Ionotropic receptor 21a)
- Ir75d (Ionotropic receptor 75d)
- Ir76b (Ionotropic receptor 76b)
- GluRIB (Glutamate receptor IB)
- clumsy (clumsy)
- unc-13 (unc-13)
- KaiR1D (Kainate-type ionotropic glutamate receptor subunit 1D)
- Grik (grik)
- Ir25a (Ionotropic receptor 25a)
- Ir93a (Ionotropic receptor 93a)
- Nmdar2 (NMDA receptor 2)
- Ir8a (Ionotropic receptor 8a)
- GluRIA (Glutamate receptor IA)
